Organism: Mus musculus
Source: Gene Ontology annotations
Aspect: cellular component
Evidence codes: IBA biological aspect of ancestor

Genes annotated directly (1):
- Lsm10 (U7 snRNP-specific Sm-like protein LSM10): is active in, IBA

GO term: cytoplasmic U snRNP body
A focus in the cytoplasm that contains uridine-rich small nuclear ribonucleoproteins (U snRNPs) and essential snRNP assembly factors. These U bodies are invariably found in association with P bodies.
Identifier: GO:0071254
Synonyms: U body; U-body
Parent terms: is a cytoplasmic ribonucleoprotein granule
